Organism: Homo sapiens
Source: Enrichr library IDG Drug Targets 2022
Set type: protein targets of a drug or compound
Resource: https://drugcentral.org/

Genes (12):
ADORA1, ADORA2A, ADORA2B, ADORA3, ALPL, PDE1A, PDE1B, PDE3A, PDE3B, PDE4A, PIK3CD, TMIGD3

Gene list: Theophylline
